Organism: Homo sapiens
Source: Enrichr library PFOCR Pathways 2023
Set type: genes read from a pathway figure of a published paper
Resource: https://pfocr.wikipathways.org/

Genes (40):
- IGF1R (insulin like growth factor 1 receptor)
- CAPN2 (calpain 2)
- ACTB (actin beta)
- PHOSPHO1 (phosphoethanolamine/phosphocholine phosphatase 1)
- ALDOA (aldolase, fructose-bisphosphate A)
- MYH4 (myosin heavy chain 4)
- FGF1 (fibroblast growth factor 1)
- HK2 (hexokinase 2)
- CYP17A1 (cytochrome P450 family 17 subfamily A member 1)
- COL11A1 (collagen type XI alpha 1 chain)
- MMP2 (matrix metallopeptidase 2)
- CYP2A5
- APOE (apolipoprotein E)
- LIPG (lipase G, endothelial type)
- FGF19 (fibroblast growth factor 19)
- CPT1A (carnitine palmitoyltransferase 1A)
- IRS1 (insulin receptor substrate 1)
- THBS1 (thrombospondin 1)
- PDGFRB (platelet derived growth factor receptor beta)
- GFPT2 (glutamine--fructose-6-phosphate transaminase 2)
- ACTN2 (actinin alpha 2)
- BHMT (betaine--homocysteine S-methyltransferase)
- JUN (Jun proto-oncogene, AP-1 transcription factor subunit)
- CBR1 (carbonyl reductase 1)
- PRKCZ (protein kinase C zeta)
- NPR1 (natriuretic peptide receptor 1)
- TLR2 (toll like receptor 2)
- MYH2 (myosin heavy chain 2)
- DNAJB1 (DnaJ heat shock protein family (Hsp40) member B1)
- CYP2A4
- PTDSS2 (phosphatidylserine synthase 2)
- PISD (phosphatidylserine decarboxylase)
- CYP2A13 (cytochrome P450 family 2 subfamily A member 13)
- MYH6 (myosin heavy chain 6)
- ADRB2 (adrenoceptor beta 2)
- NME1 (NME/NM23 nucleoside diphosphate kinase 1)
- GCK (glucokinase)
- FGF15
- DCN (decorin)
- PDIA4 (protein disulfide isomerase family A member 4)

Gene set: PMC4548949 F4
Study: PMC4548949
